TG(18:0/20:4(5Z,8Z,11Z,14Z)/18:4(6Z,9Z,12Z,15Z))
Homo sapiens, Harmonizome dataset HMDB Metabolites of Enzymes

Link: http://www.hmdb.ca/metabolites/HMDB45202
Set type: metabolite
Association: protein-metabolite associations by manual literature curation
Measurement: association by literature curation

Genes (34):
APOA1, APOA4, APOA5, APOB, APOC3, APOE, CD36, CEL, CES1, CETP, CPT1A, CPT1B, CPT2, DGAT1, DGAT2, LIPA, LIPC, LIPE, LIPF, LIPG, LPL, MGLL, MOGAT1, MOGAT2, MOGAT3,
MTTP, P4HB, PLB1, PNLIP, PNLIPRP1, PNLIPRP2, PNPLA3, PNPLA4, SLC27A1
